serine import across plasma membrane (GO:0098718)
Mus musculus, miEAA, GO Annotations indirect mature

microRNAs (4):
mmu-miR-136-5p, mmu-miR-297a-5p, mmu-miR-17-5p, mmu-miR-15a-5p
